# hsa-miR-3666

Organism: Homo sapiens
Source: Harmonizome dataset TargetScan Predicted Nonconserved microRNA Targets
Set type: microRNA
Association: target gene-microRNA associations predicted using nonconserved miRNA seed sequences
Measurement: association by computational motif search

Genes (186):
IL15, C2orf15, RBM4, TRIM23, UBA3, SHLD2, MDFIC, ZNF555, KRTAP26-1, DCPH1, ALDH3A2, ZSWIM2, SLC6A4, STN1, G0S2, DIAPH3, LSMEM1, CBY1, C12orf75, CDKL2, KCNJ10, WRN, HHEX, SERBP1, CPPED1,
SEC23B, KSR2, TARS3, ABCB5, TMEM236, FANCA, METTL4, CMYA5, ZNF559-ZNF177, TFB1M, PBOV1, SHISA4, ZNF684, C1S, CSF1, POP7, RET, NKAPD1, SNRPE, ZNF177, C7, GDA, PTH, NMUR2, MASTL,
ZNF449, CXCL6, CLUL1, DSG1, RAB30, RDH11, KRT23, KRTAP2-3, SAP18, COX8C, ABCB7, PCDHB4, SLC39A12, TSHR, APRG1, CCDC34, BMP6, CRY1, BTAF1, SLC16A10, KRT76, GPR65, SLAIN1, TSEN34, FMR1,
PDK1, RAD51B, HSD17B11, ZNF853, LCORL, CLIP1, ZNF74, CERCAM, ZNF250, FKBP5, TYW1, STEAP4, RBM25, TYW1B, PRR13, SRPX, PIGM, ATP12A, CNTNAP3B, CASP8, UFD1, SLC25A27, RPL36A, CTSK, ABCC5,
PIGS, GABRR1, VPS37A, ZNF614, PTGER2, ANXA4, TRPC5OS, UBC, MPP7, RBBP8, STIM2, MFF, PDLIM2, PSEN1, WTAP, GLYATL1, GABRA1, UGT2B10, LIG4, CCL1, MCHR1, CTAGE9, SLC13A1, GNPTAB, CTAGE4,
R3HDM1, NRG4, ATP6V1C1, PLSCR4, ARHGAP21, ESR1, SNX31, DAD1, FBXL5, TUBGCP5, C5, DENND1B, WDR33, AGL, RPS6KA5, CNTNAP3, LIX1, SRPRB, SYT6, AIG1, NIBAN3, SRGAP2, ATF7, CTAGE6, ZFYVE9,
SLC46A1, GZMK, MMP10, GADD45A, MMP19, MRRF, VSIG10, NALF1, TCIM, FAM53A, RUFY2, CREG2, CDH13, PDGFD, UQCRQ, SOD2, WEE1, TM2D2, PDZD11, FAM149A, HCCS, WDFY4, ANGEL2, RAG1, PPARGC1A,
KRT38, ZNF567, GALNT13, IRF8, ZNF594, ZBTB41, SCN9A, COX10, LHCGR, UBQLN1, MOG

Link: http://www.targetscan.org/cgi-bin/targetscan/vert_70/targetscan.cgi?mirg=hsa-miR-3666
